Compound: Delta12-PGJ2
Species: Homo sapiens
Database: Probes & Drugs

Targets (4):
- MAPT (microtubule associated protein tau): biochemical pActivity 4.6
- PTGDR2 (prostaglandin D2 receptor 2): agonist; biochemical pActivity 8.2
- HPGD (15-hydroxyprostaglandin dehydrogenase): biochemical pActivity 4.65
- PTGDR (prostaglandin D2 receptor): agonist; biochemical pActivity 7.0
